Organism: Homo sapiens
Source: Probes & Drugs

Targets (5):
- DHODH (dihydroorotate dehydrogenase (quinone)): inhibitor; biochemical pActivity 5.57; cellular pActivity 4.84
- PFF0160C: inhibitor
- DHOD: biochemical pActivity 4.57
- MT-CYB (mitochondrially encoded cytochrome b): inhibitor; drug target
- ABCG2 (ATP binding cassette subfamily G member 2 (JR blood group)): biochemical pActivity 6.64

Compound: ATOVAQUONE
